nasal bone hypoplasia
Mus musculus, Mouse Genome Informatics, Mammalian Phenotype annotations of single-gene genotypes

decrease in the number of normal cells in normal arrangement in the nasal bone, typically resulting in decreased size

Identifier: MP:0000103
Synonyms: hypoplastic nasal bone
Parent terms: is a small nasal bone; is a facial bone hypoplasia

Genes whose perturbation gives this phenotype (4):
- Col2a1 (collagen, type II, alpha 1): Col2a1<tm1.1Ksec>/Col2a1<tm1.1Ksec> PMID:20730911
- Crebbp (CREB binding protein): Crebbp<Gt(U-San)112Imeg>/Crebbp<+> PMID:9949198
- Runx2 (runt related transcription factor 2): Runx2<tm1Kish>/Runx2<+> PMID:9182763
- Tcof1 (treacle ribosome biogenesis factor 1): Tcof1<tm1Mjd>/Tcof1<+> PMID:16938878
